Organism: Rattus norvegicus
Source: Gene Ontology annotations
Aspect: molecular function
Evidence codes: IBA biological aspect of ancestor; IEA electronic annotation; ISO sequence orthology

Genes annotated directly (5):
- B3galnt1 (beta-1,3-N-acetylgalactosaminyltransferase 1 (globoside blood group)): enables, IBA; IEA; ISO
- B3galt1 (Beta-1,3-galactosyltransferase 1): enables, IEA; IBA; ISO
- B3galt2 (Beta-1,3-galactosyltransferase 2): enables, ISO
- B3galt4 (Beta-1,3-galactosyltransferase 4): enables, ISO
- B3galt5 (Beta-1,3-galactosyltransferase 5): enables, IBA

GO term: N-acetyl-beta-D-glucosaminide beta-(1,3)-galactosyltransferase activity
Catalysis of the reaction: an N-acetyl-beta-D-glucosaminyl derivative + UDP-alpha-D-galactose = a beta-D-galactosyl-(1->3)-N-acetyl-beta-D-glucosaminyl derivative + H+ + UDP.
Identifier: GO:0008499
Synonyms: UDP-Gal:beta-GlcNAc beta-1,3-galactosyltransferase activity; UDP-galactose beta-N-acetylglucosamine beta-1,3-galactosyltransferase activity; UDP-galactose:beta-N-acetylglucosamine beta-1,3-galactosyltransferase activity
Parent terms: is a UDP-galactosyltransferase activity; is a beta-1,3-galactosyltransferase activity
